natural killer cell mediated cytotoxicity (GO:0042267)
Homo sapiens, miEAA, GO Annotations indirect mature

microRNAs (530):
hsa-miR-1243, hsa-miR-449c-5p, hsa-miR-6739-5p, hsa-miR-4683, hsa-miR-223-3p, hsa-miR-6501-3p, hsa-miR-4526, hsa-miR-18a-3p, hsa-miR-6728-5p, hsa-miR-195-5p, hsa-miR-5583-3p, hsa-miR-124-3p, hsa-miR-548aq-3p, hsa-miR-6875-5p, hsa-miR-181c-5p, hsa-miR-20b-3p, hsa-miR-200a-5p, hsa-miR-548ae-3p, hsa-miR-7110-3p, hsa-let-7e-5p, hsa-miR-4314, hsa-miR-6720-3p, hsa-miR-507, hsa-miR-4302, hsa-miR-4432,
hsa-miR-6869-5p, hsa-let-7d-5p, hsa-miR-520f-5p, hsa-miR-5682, hsa-miR-150-5p, hsa-miR-6776-3p, hsa-miR-6516-5p, hsa-miR-1915-3p, hsa-miR-6884-3p, hsa-miR-3654, hsa-miR-6746-5p, hsa-miR-6840-3p, hsa-miR-1273h-5p, hsa-miR-3714, hsa-miR-4453, hsa-miR-6499-3p, hsa-miR-7854-3p, hsa-miR-4722-3p, hsa-miR-378f, hsa-miR-485-5p, hsa-miR-7846-3p, hsa-miR-200b-3p, hsa-miR-490-5p, hsa-miR-383-3p, hsa-miR-30d-5p,
hsa-miR-372-3p, hsa-miR-182-5p, hsa-miR-548av-3p, hsa-miR-4755-5p, hsa-miR-152-3p, hsa-miR-4768-3p, hsa-miR-6737-3p, hsa-miR-98-5p, hsa-miR-935, hsa-miR-545-3p, hsa-miR-4257, hsa-miR-548t-3p, hsa-miR-3622a-3p, hsa-let-7a-5p, hsa-miR-324-5p, hsa-miR-411-5p, hsa-miR-4537, hsa-miR-192-5p, hsa-miR-1296-5p, hsa-miR-129-5p, hsa-miR-181d-5p, hsa-miR-5008-3p, hsa-miR-6871-3p, hsa-miR-5787, hsa-miR-148b-3p,
hsa-miR-193b-3p, hsa-miR-548j-3p, hsa-miR-6822-5p, hsa-miR-208a-3p, hsa-miR-365a-3p, hsa-miR-3147, hsa-miR-636, hsa-miR-2054, hsa-miR-3074-5p, hsa-miR-4255, hsa-miR-1297, hsa-miR-6890-3p, hsa-miR-6866-3p, hsa-miR-622, hsa-miR-7162-3p, hsa-miR-668-5p, hsa-miR-556-5p, hsa-miR-378h, hsa-miR-6515-5p, hsa-miR-1306-5p, hsa-let-7c-5p, hsa-miR-1-3p, hsa-miR-4722-5p, hsa-miR-520b-3p, hsa-miR-6799-5p,
hsa-miR-548au-3p, hsa-miR-15b-5p, hsa-miR-6888-5p, hsa-miR-603, hsa-miR-539-5p, hsa-miR-3689c, hsa-miR-3125, hsa-miR-548aj-3p, hsa-miR-766-3p, hsa-miR-4475, hsa-miR-6817-3p, hsa-miR-4639-5p, hsa-miR-142-3p, hsa-miR-4471, hsa-miR-107, hsa-miR-5692b, hsa-miR-16-5p, hsa-miR-4772-3p, hsa-miR-3667-3p, hsa-miR-3151-3p, hsa-miR-520c-3p, hsa-miR-30e-5p, hsa-miR-451b, hsa-miR-744-5p, hsa-miR-5702,
hsa-miR-1253, hsa-miR-4649-5p, hsa-miR-450b-5p, hsa-miR-4796-3p, hsa-miR-181b-5p, hsa-miR-302d-3p, hsa-miR-1228-3p, hsa-miR-520a-3p, hsa-miR-3689b-3p, hsa-miR-93-5p, hsa-miR-4478, hsa-miR-6504-3p, hsa-miR-7160-3p, hsa-miR-432-3p, hsa-miR-887-5p, hsa-miR-6819-3p, hsa-miR-548s, hsa-miR-1251-3p, hsa-let-7g-5p, hsa-miR-197-3p, hsa-miR-3916, hsa-miR-633, hsa-miR-3680-3p, hsa-miR-520g-3p, hsa-miR-186-5p,
hsa-miR-4524b-5p, hsa-miR-302e, hsa-miR-4743-5p, hsa-miR-29a-3p, hsa-miR-378e, hsa-miR-424-5p, hsa-miR-30c-1-3p, hsa-miR-302b-3p, hsa-miR-4716-5p, hsa-miR-3622b-3p, hsa-miR-200b-5p, hsa-miR-4688, hsa-miR-32-5p, hsa-miR-1270, hsa-miR-520e-3p, hsa-miR-455-3p, hsa-miR-620, hsa-miR-6797-5p, hsa-miR-5006-3p, hsa-miR-519c-5p, hsa-miR-331-3p, hsa-miR-3945, hsa-miR-6788-5p, hsa-miR-4505, hsa-miR-6888-3p,
hsa-miR-24-3p, hsa-miR-4496, hsa-miR-544b, hsa-miR-6808-5p, hsa-miR-330-5p, hsa-miR-6729-5p, hsa-miR-761, hsa-miR-4747-5p, hsa-miR-6133, hsa-miR-4477a, hsa-miR-6846-3p, hsa-miR-519a-5p, hsa-miR-4251, hsa-miR-330-3p, hsa-miR-7161-5p, hsa-miR-26b-5p, hsa-miR-4697-3p, hsa-miR-548ah-3p, hsa-miR-6883-5p, hsa-miR-2682-5p, hsa-miR-6847-3p, hsa-miR-6811-3p, hsa-miR-4310, hsa-miR-8060, hsa-miR-4325,
hsa-miR-4787-3p, hsa-miR-6832-5p, hsa-miR-6833-3p, hsa-miR-33a-5p, hsa-miR-550b-3p, hsa-miR-3617-5p, hsa-miR-619-5p, hsa-miR-520c-5p, hsa-miR-132-3p, hsa-miR-4433a-3p, hsa-miR-1226-3p, hsa-miR-1304-3p, hsa-miR-1249-5p, hsa-miR-7-5p, hsa-miR-548p, hsa-miR-6832-3p, hsa-miR-149-3p, hsa-miR-29b-3p, hsa-miR-7107-5p, hsa-miR-4500, hsa-miR-378b, hsa-miR-939-3p, hsa-miR-7977, hsa-miR-517-5p, hsa-miR-940,
hsa-miR-8084, hsa-miR-92a-1-5p, hsa-miR-6842-3p, hsa-miR-7160-5p, hsa-miR-6129, hsa-miR-7703, hsa-miR-486-3p, hsa-miR-497-3p, hsa-miR-7157-5p, hsa-miR-520g-5p, hsa-miR-877-5p, hsa-miR-4750-3p, hsa-miR-4465, hsa-miR-449a, hsa-miR-890, hsa-miR-557, hsa-miR-4519, hsa-miR-4524b-3p, hsa-miR-4768-5p, hsa-miR-34b-5p, hsa-miR-4276, hsa-miR-6506-5p, hsa-miR-2392, hsa-let-7f-5p, hsa-miR-8081,
hsa-miR-92a-3p, hsa-miR-193a-3p, hsa-miR-4297, hsa-miR-6750-5p, hsa-miR-423-5p, hsa-miR-7852-3p, hsa-miR-31-5p, hsa-miR-6859-5p, hsa-miR-6779-5p, hsa-miR-3942-3p, hsa-miR-523-5p, hsa-miR-378c, hsa-miR-4538, hsa-miR-4458, hsa-miR-6513-3p, hsa-miR-4793-3p, hsa-miR-6873-3p, hsa-miR-3941, hsa-miR-9-5p, hsa-miR-5197-3p, hsa-miR-181a-5p, hsa-miR-627-5p, hsa-miR-200c-3p, hsa-miR-769-3p, hsa-miR-6736-3p,
hsa-miR-30b-3p, hsa-miR-488-3p, hsa-miR-3190-5p, hsa-miR-6821-5p, hsa-miR-6780b-3p, hsa-miR-7106-5p, hsa-miR-518e-5p, hsa-miR-6895-5p, hsa-miR-92b-3p, hsa-miR-6747-3p, hsa-miR-433-3p, hsa-miR-204-5p, hsa-miR-4311, hsa-miR-6787-3p, hsa-let-7i-5p, hsa-miR-6743-5p, hsa-miR-425-3p, hsa-miR-6715a-3p, hsa-miR-615-3p, hsa-miR-320b, hsa-miR-2053, hsa-miR-6513-5p, hsa-miR-4291, hsa-miR-214-3p, hsa-miR-329-3p,
hsa-miR-505-3p, hsa-miR-30a-5p, hsa-miR-708-5p, hsa-miR-5681a, hsa-miR-631, hsa-miR-3938, hsa-miR-3922-5p, hsa-miR-6886-5p, hsa-miR-32-3p, hsa-miR-6134, hsa-miR-6834-5p, hsa-miR-193a-5p, hsa-miR-514a-5p, hsa-miR-4517, hsa-miR-4696, hsa-miR-3660, hsa-miR-6828-5p, hsa-miR-6731-5p, hsa-miR-922, hsa-miR-3929, hsa-miR-6764-5p, hsa-miR-4786-5p, hsa-miR-363-3p, hsa-miR-20a-5p, hsa-miR-3675-3p,
hsa-miR-378i, hsa-miR-6838-5p, hsa-miR-211-5p, hsa-miR-4425, hsa-miR-4726-3p, hsa-miR-6778-3p, hsa-miR-326, hsa-miR-214-5p, hsa-miR-6866-5p, hsa-miR-6847-5p, hsa-miR-3689a-3p, hsa-miR-34a-5p, hsa-miR-6785-5p, hsa-miR-422a, hsa-miR-934, hsa-miR-4443, hsa-miR-8059, hsa-miR-3192-5p, hsa-miR-1247-3p, hsa-miR-374c-5p, hsa-miR-429, hsa-miR-1278, hsa-miR-155-5p, hsa-miR-219b-5p, hsa-miR-5186,
hsa-miR-4524a-3p, hsa-miR-204-3p, hsa-miR-450a-1-3p, hsa-miR-3652, hsa-miR-17-3p, hsa-miR-378a-3p, hsa-miR-646, hsa-miR-3124-3p, hsa-miR-548x-3p, hsa-miR-30c-2-3p, hsa-let-7b-5p, hsa-miR-301a-3p, hsa-miR-7152-5p, hsa-miR-3691-3p, hsa-miR-320a-3p, hsa-miR-6849-3p, hsa-miR-30b-5p, hsa-miR-5695, hsa-miR-302f, hsa-miR-526a-5p, hsa-miR-33b-5p, hsa-miR-3178, hsa-miR-17-5p, hsa-miR-522-5p, hsa-miR-302a-3p,
hsa-miR-5589-3p, hsa-miR-4327, hsa-miR-548ap-3p, hsa-miR-1268a, hsa-miR-4524a-5p, hsa-miR-15a-5p, hsa-miR-4772-5p, hsa-miR-548am-3p, hsa-miR-4780, hsa-miR-302c-3p, hsa-miR-6884-5p, hsa-miR-3121-3p, hsa-miR-6780a-5p, hsa-miR-4714-5p, hsa-miR-6514-3p, hsa-miR-519b-5p, hsa-miR-520h, hsa-miR-4512, hsa-miR-5684, hsa-miR-518d-5p, hsa-miR-30c-5p, hsa-miR-5581-5p, hsa-miR-4738-3p, hsa-miR-4510, hsa-miR-4728-5p,
hsa-miR-3120-5p, hsa-miR-2114-5p, hsa-miR-188-5p, hsa-miR-4646-5p, hsa-miR-4282, hsa-miR-503-5p, hsa-miR-4486, hsa-miR-128-3p, hsa-miR-202-3p, hsa-miR-4303, hsa-miR-323b-3p, hsa-miR-665, hsa-miR-369-3p, hsa-miR-655-3p, hsa-miR-4284, hsa-miR-29c-3p, hsa-miR-520d-3p, hsa-miR-1827, hsa-miR-8062, hsa-miR-25-3p, hsa-miR-196a-5p, hsa-miR-103a-3p, hsa-miR-6073, hsa-miR-208b-3p, hsa-miR-450b-3p,
hsa-miR-4293, hsa-miR-5196-5p, hsa-miR-6771-3p, hsa-miR-320c, hsa-miR-361-5p, hsa-miR-548u, hsa-miR-1276, hsa-miR-26a-5p, hsa-miR-3126-5p, hsa-miR-186-3p, hsa-miR-7154-5p, hsa-miR-1234-3p, hsa-miR-125b-5p, hsa-miR-492, hsa-miR-7157-3p, hsa-miR-4684-5p, hsa-miR-6893-5p, hsa-miR-6770-5p, hsa-miR-4707-3p, hsa-miR-6892-5p, hsa-miR-378d, hsa-miR-3618, hsa-miR-185-5p, hsa-miR-148a-3p, hsa-miR-106b-5p,
hsa-miR-6859-3p, hsa-miR-548g-3p, hsa-miR-16-1-3p, hsa-miR-215-5p, hsa-miR-5089-5p, hsa-miR-6124, hsa-miR-6760-5p, hsa-miR-641, hsa-miR-432-5p, hsa-miR-4253, hsa-miR-3619-5p, hsa-miR-610, hsa-miR-6720-5p, hsa-miR-623, hsa-miR-937-5p, hsa-miR-652-3p, hsa-miR-4430, hsa-miR-6727-3p, hsa-miR-520f-3p, hsa-miR-3622b-5p, hsa-miR-34a-3p, hsa-miR-518f-5p, hsa-miR-219b-3p, hsa-miR-6771-5p, hsa-miR-892a,
hsa-miR-373-3p, hsa-miR-1468-3p, hsa-miR-383-5p, hsa-miR-484, hsa-miR-5690, hsa-miR-889-5p, hsa-miR-6499-5p, hsa-miR-367-3p, hsa-miR-1268b, hsa-miR-659-3p, hsa-miR-6809-3p, hsa-miR-4649-3p, hsa-miR-661, hsa-miR-8075, hsa-miR-34c-5p, hsa-miR-1257, hsa-miR-3926, hsa-miR-6733-3p, hsa-miR-6130, hsa-miR-3661, hsa-miR-8485, hsa-miR-497-5p, hsa-miR-510-5p, hsa-miR-6877-3p, hsa-miR-6512-3p,
hsa-miR-548as-3p, hsa-miR-448, hsa-miR-5588-3p, hsa-miR-1180-3p, hsa-miR-5692c, hsa-miR-203a-3p, hsa-miR-449b-5p, hsa-miR-615-5p, hsa-miR-6862-5p, hsa-miR-153-3p, hsa-miR-324-3p, hsa-miR-548aa, hsa-miR-362-3p, hsa-miR-6089, hsa-miR-29b-2-5p, hsa-miR-196b-5p, hsa-miR-6077, hsa-miR-512-5p, hsa-miR-3145-5p, hsa-miR-4719, hsa-miR-335-5p, hsa-miR-3617-3p, hsa-miR-6823-5p, hsa-miR-508-5p, hsa-miR-6765-3p,
hsa-miR-512-3p, hsa-miR-3613-3p, hsa-miR-4732-5p, hsa-miR-8085, hsa-miR-6127
